ocellar triangle
Drosophila melanogaster, Alliance of Genome Resources curated wild-type expression

Region of the integument of the medial part of the vertex of the adult head, where the ocelli are located (Ferris, 1950). It has a smooth surface, in contrast to the surrounding cuticle (Ferris, 1950).

Identifier: FBbt:00004495
Synonyms: interocellar cuticle; IOC; vertical triangle
Parent terms: is a region of integument; part of vertex
Child terms with annotated genes: ocellar bristle (1); ocellus (34)

Genes expressed here (2):
- mthl8 (methuselah-like 8): (third instar larval stage, RNA in situ) PMID:22711569
- mthl10 (methuselah-like 10): (third instar larval stage, RNA in situ) PMID:22711569

Further genes annotated to more specific terms (34):
- inaC (inactivation no afterpotential C)
- Cpn (Calphotin)
- Rh2 (Rhodopsin 2)
- Eaat2 (Excitatory amino acid transporter 2)
- hth (homothorax)
- Galphaq (G protein alpha subunit q)
- boss (bride of sevenless)
- norpA (no receptor potential A)
- Nrg (Neuroglian)
- oc (ocelliless)
- Fas2 (Fasciclin 2)
- gl (glass)
- per (period)
- slp1 (sloppy paired 1)
- SERCA (Sarco/endoplasmic reticulum Ca(2+)-ATPase)
- Crys (Crystallin)
- Oct-TyrR (Octopamine-Tyramine receptor)
- trp (transient receptor potential)
- ato (atonal)
- neur (neuralized)
- inaD (inactivation no afterpotential D)
- rdgC (retinal degeneration C)
- Cds (CDP-diacylglycerol synthase)
- trol (terribly reduced optic lobes)
- Xport-A (exit protein of rhodopsin and TRP A)
- Nrt (Neurotactin)
- Arr1 (Arrestin 1)
- tim (timeless)
- js (jiangshi)
- so (sine oculis)
- kek1 (kekkon 1)
- dve (defective proventriculus)
- elav (embryonic lethal abnormal vision)
- mir-210 (mir-210 stem loop)
